# formaldehyde catabolic process

Organism: Mus musculus
Source: Gene Ontology annotations
Aspect: biological process
Evidence codes: IBA biological aspect of ancestor; IEA electronic annotation; IMP mutant phenotype

The chemical reactions and pathways resulting in the breakdown of formaldehyde (methanal, H2C=O), the simplest aldehyde.

Genes annotated directly (3):
- Adh4 (alcohol dehydrogenase 4 (class II), pi polypeptide): involved in, IBA
- Adh5 (alcohol dehydrogenase 5 (class III), chi polypeptide): acts upstream of or within, IMP PMID:10358022 | involved in, IEA; IBA
- Esd (esterase D/formylglutathione hydrolase): involved in, IEA

Identifier: GO:0046294
Synonyms: formaldehyde breakdown; formaldehyde catabolism; formaldehyde degradation; methanal catabolic process; methanal catabolism
Parent terms: is a small molecule catabolic process; is a aldehyde catabolic process; is a formaldehyde metabolic process; is a cellular detoxification of aldehyde
